mitotic cytokinetic process
Sus scrofa, Gene Ontology annotations

Any cytokinetic process that is involved in mitotic cell cycle.

Identifier: GO:1902410
Parent terms: is a cytokinetic process; is a mitotic cell cycle process; part of mitotic cytokinesis
Child terms with annotated genes: midbody abscission (16); assembly of actomyosin apparatus involved in mitotic cytokinesis (3); mitotic cleavage furrow formation (2); mitotic cleavage furrow ingression (1)
Aspect: biological process
Evidence codes: IBA biological aspect of ancestor; IEA electronic annotation

Genes annotated directly (2):
- KLHDC8B (kelch domain containing 8B): involved in, IBA; IEA
- CNTROB (centrobin, centriole duplication and spindle assembly protein): involved in, IBA; IEA

Further genes annotated to more specific terms (22):
ARF1 AURKB CEP55 CHMP1A CHMP2A CHMP2B CHMP4A CHMP5 CHMP6 IQGAP1 IQGAP2 IQGAP3 KIF20A MITD1 MTMR3 MTMR4 PLK1 RHOA SPART VPS4A VPS4B ZFYVE19
